Organism: Homo sapiens
Source: miEAA, miRPathDB Reactome mature

microRNAs (10):
- hsa-let-7b-5p
- hsa-miR-324-5p
- hsa-miR-376a-2-5p
- hsa-miR-423-3p
- hsa-miR-4312
- hsa-miR-5007-5p
- hsa-miR-635
- hsa-miR-6508-5p
- hsa-miR-652-3p
- hsa-miR-8067

microRNA set: tRNA processing in the nucleus
